Clear Cell Sarcoma of Soft Tissue
Homo sapiens, DisGeNET, curated associations

UMLS: C0206651
Class: Neoplastic Process

Associated genes (4):
- ATF1 (activating transcription factor 1): score 0.40; ORPHANET; 1 papers
- EWSR1 (EWS RNA binding protein 1): score 0.40; ORPHANET; 1 papers
- CREB1 (cAMP responsive element binding protein 1): score 0.36; ORPHANET; 1 papers
- BCOR (BCL6 corepressor): score 0.32; CTD; 1 papers
